Organism: Danio rerio
Source: FishEnrichr library GO Biological Process GeneRIF Predicted zscore
Set type: genes predicted for the term from their co-expression with genes already linked to it

Genes (86):
ahctf1, ajuba, akt2, anln, aqp3a, aspm, bmp15, brca2, buc, cad, caprin2, ccnb1, ccnb2, cd2ap, cd36, cdh1, cdt1, cers2b, chd8, col12a1b, ctnna1, ctnnb2, ctsba, cxadr, dgcr8,
dtl, epcam, erbb2, erbb3a, erbb3b, esco2, fgfr1a, gna13b, grhl1, gspt1l, ippk, irag2, itpr3, jupa, kitlga, llgl1, llgl2, lmo7b, lnx2b, micall2a, micall2b, mid1ip1l, mthfd1b, myh9a, mylipa,
myo1b, myo1ea, nanog, ncapd2, net1, nucleolin, p2rx4a, pak4, pals1a, pard6gb, piwil2, plxnb2a.1, ppfia1, prdm5, prpf8, rab11a, rab8a, racgap1, rarab, sass6, scn1ba, scrib, slc16a3b, slc25a25a, slc26a2,
smad5, spns1, tjp3, tmprss4a, tnpo2a, tp53bp2a, tp63, uhrf1, ush1c, vclb, znf574

Set: early endosome to Golgi transport (GO:0034498)
